Organism: Homo sapiens
Source: Harmonizome

## regulation of lymphangiogenesis
Any process that modulates the frequency, rate or extent of lymphangiogenesis. (Gene Ontology, GO_1901490)
Genes: CCBE1, FOXC1, VASH1, VEGFC

## positive regulation of interleukin-4 biosynthetic process
Any process that activates or increases the frequency, rate or extent of the chemical reactions and pathways resulting in the formation of interleukin-4. (Gene Ontology, GO_0045404)
Genes: CD86, IRF4

## regulation of dipeptide transmembrane transport
Any process that modulates the frequency, rate or extent of dipeptide transmembrane transport. (Gene Ontology, GO_2001148)
Genes: CA2, SLC26A6

## convergent extension involved in somitogenesis
The morphogenetic process in which a presomitic mesoderm narrows along the left-right axis and lengthens in the rostral-caudal axis contributing to somitogenesis. (Gene Ontology, GO_0090246)
Genes: SFRP1

## negative regulation of glucosylceramide biosynthetic process
Any process that stops, prevents, or reduces the frequency, rate or extent of the chemical reactions and pathways resulting in the formation of glucosylceramide. (Gene Ontology, GO_0046318)
Genes: PRKAA1

## positive regulation of neurofibrillary tangle assembly
Any process that activates or increases the frequency, rate or extent of neurofibrillary tangle assembly. (Gene Ontology, GO_1902998)
Genes: CLU

## uroporphyrinogen iii metabolic process
The chemical reactions and pathways involving uroporphyrinogen III, a precursor for synthesis of vitamin B12, chlorophyll, and heme in organisms that produce these compounds. (Gene Ontology, GO_0046502)
Genes: UROS

## calcium ion import into cytosol
The directed movement of calcium ion into a cytosol. (Gene Ontology, GO_1902656)
Genes: ATP2B4

## monoubiquitinated histone h2a deubiquitination
The removal of the ubiquitin group from a monoubiquitinated histone H2A protein. (Gene Ontology, GO_0035522)
Genes: ASXL1, BAP1, MYSM1, USP16

## positive regulation of deacetylase activity
Any process that activates or increases the frequency, rate or extent of deacetylase activity, the catalysis of the hydrolysis of an acetyl group or groups from a substrate molecule. (Gene Ontology, GO_0090045)
Genes: FNTA, MAPK8, PRKD1, PRKD2, VEGFA

## negative regulation of mitochondrion degradation
Any process that stops, prevents or reduces the frequency, rate or extent of mitochondrion degradation (mitophagy). (Gene Ontology, GO_1903147)
Genes: MTOR, PINK1, TIGAR, TP53

## regulation of synaptic vesicle endocytosis
Any process that modulates the frequency, rate or extent of synaptic vesicle endocytosis. (Gene Ontology, GO_1900242)
Genes: BTBD9, NLGN1, SYNJ1, TOR1A

## spermatogenesis, exchange of chromosomal proteins
The replacement of somatic histones within sperm chromatin with sperm-specific histones or protamines with unique DNA-binding properties, resulting in condensation of the sperm chromatin. (Gene Ontology, GO_0035093)
Genes: CHD5, H2BC1, PSME4, SYCP3

## negative regulation of lymphangiogenesis
Any process that stops, prevents or reduces the frequency, rate or extent of lymphangiogenesis. (Gene Ontology, GO_1901491)
Genes: FOXC1, VASH1

## negative regulation of protein dephosphorylation
Any process the stops, prevents, or reduces the frequency, rate or extent of removal of phosphate groups from a protein. (Gene Ontology, GO_0035308)
Genes: IGBP1, PPP1R15A, PPP1R16B, PTPA, YWHAB, YWHAE

## regulation of protein localization to cilium
Any process that modulates the frequency, rate or extent of protein localization to cilium. (Gene Ontology, GO_1903564)
Genes: LZTFL1

## positive regulation of lymphangiogenesis
Any process that activates or increases the frequency, rate or extent of lymphangiogenesis. (Gene Ontology, GO_1901492)
Genes: CCBE1, VEGFC

## metanephric mesenchymal cell differentiation
The process in which relatively unspecialized cells acquire specialized structural and/or functional features that characterize the mesenchymal cells of the metanephros as it progresses from its formation to the mature state. (Gene Ontology, GO_0072162)
Genes: OSR1, PAX2, STAT1, TCF21, WNT4

## regulation of eye pigmentation
Any process that modulates the frequency, rate or extent of establishment of a pattern of pigment in the eye of an organism. (Gene Ontology, GO_0048073)
Genes: HPS4, IHH, SPNS2

## regulation of histone deubiquitination
Any process that modulates the frequency, rate or extent of histone deubiquitination. (Gene Ontology, GO_1903584)
Genes: SART3

## cell cycle switching
The process in which a cell switches cell cycle mode. (Gene Ontology, GO_0060184)
Genes: OVOL1

## pyruvate transport
The directed movement of pyruvate into, out of or within a cell, or between cells, by means of some agent such as a transporter or pore. (Gene Ontology, GO_0006848)
Genes: MPC1, MPC1L, MPC2, SLC16A7

## sodium ion import
The directed movement of sodium ions into a cell or organelle. (Gene Ontology, GO_0097369)
Genes: SLC8A1, SLC9A1

## endoplasmic reticulum membrane fusion
The joining of 2 or more lipid bilayer membranes that surround the endoplasmic reticulum. (Gene Ontology, GO_0016320)
Genes: BNIP1, VCPIP1

## molybdate ion transport
The directed movement of molybdate (MoO4 2-) ions into, out of or within a cell, or between cells, by means of some agent such as a transporter or pore. Molybdate is the bivalent anion derived from molybdic acid. (Gene Ontology, GO_0015689)
Genes: SLC61A1

## peripheral nervous system myelin formation
The process in which the wraps of cell membrane that constitute myelin are laid down around an axon by an oligodendrocyte in the peripheral nervous system. (Gene Ontology, GO_0032290)
Genes: DICER1, NCMAP

## formin-nucleated actin cable assembly
The aggregation, arrangement and bonding together of a set of components to form a formin-nucleated actin cable. A formin-nucleated actin cable is an actin filament bundle that consists of short filaments organized into bundles of uniform polarity, and is nucleated by formins. (Gene Ontology, GO_0070649)
Genes: FMN2, SPIRE1, SPIRE2

## negative regulation of integrin biosynthetic process
Any process that stops, prevents, or reduces the frequency, rate or extent of the chemical reactions and pathways resulting in the formation of integrins. (Gene Ontology, GO_0045720)
Genes: AR

## wnt signaling pathway, calcium modulating pathway
The series of molecular signals initiated by binding of a Wnt protein to a receptor on the surface of the target cell where activated receptors leads to an increase in intracellular calcium and activation of protein kinase C (PKC). (Gene Ontology, GO_0007223)
Genes: FZD4, ROR2, WNT5A

## follicular dendritic cell activation
A change in the morphology or behavior of a follicular dendritic cell resulting from exposure to an activating factor such as a cellular or soluble ligand. (Gene Ontology, GO_0002266)
Genes: BCL3, NFKB2


Collection: GO Biological Process Annotations 2015
